Isaacs syndrome
Homo sapiens, DisGeNET, all sources

UMLS: C0242287
Class: Disease or Syndrome

Score 0.3 or more (1):
- HINT1 (histidine triad nucleotide binding protein 1)

Score 0.1 to 0.3 (2):
- KCNA1 (potassium voltage-gated channel subfamily A member 1)
- CNTNAP2 (contactin associated protein 2)

Score below 0.1, mostly text-mined (10):
LGI1 NTN1 ACHE DCC PIK3C2A PMP22 CNTN2 THM UNC5A CCDC125
